GATA6 (GATA binding protein 6)
Homo sapiens, ChIP-Atlas target genes

Method: ChIP-seq peaks within 1 kb of the transcription start site, averaged over public experiments; at most 1,000 genes are listed

Genes ranked by mean peak score (1000):
SPINK4, RASGRP3, VILL, GSTO1, COX7C, SMG7, BTNL8, SYNRG, SLC25A12, MTRNR2L8, CTSH, PLAAT5, SH2B3, SDE2, MTRNR2L2, NR0B2, GATA6, CALM2, RESF1, TMEM144, ALDH3A2, NUDT3, LYL1, SNRPB2, AKAP9,
MMP15, LGALS4, ETFA, NR5A2, ETFB, PSMD3, EDN1, CBLL1, CPOX, PACSIN2, LGR5, PIK3C2B, GUCA2A, HNMT, ETFDH, C4orf46, SP5, PPA1, PPP1R15A, SLC38A8, ACOT7, FDPS, RGS5, MECOM, CSTF1,
AURKA, CCDC141, WDR74, DGKD, LACTB, TIGAR, ARHGEF10L, ZBED8, VWA5A, RUNX1T1, SOS1, CD8A, PKHD1L1, LAD1, ADD3, IQGAP2, PERP, MRPS15, ALPK3, HNF4A, SEC14L5, PTPN2, NCOA1, CLIC5, EFCAB6,
DCLRE1C, G3BP2, OBSL1, INHA, TMEM167B, MTRF1L, COX16, TASP1, ZNF565, ZNF146, MORC4, CEP85L, GSE1, FBXO11, VTN, VSTM5, SMARCD3, SAYSD1, ZNF343, MGST2, HIC1, GPN2, PALB2, EHBP1, ADTRP,
TUBA1C, RNPEP, CASP10, IVNS1ABP, DDX59, CNGA4, SPECC1, NUP153, CDCA7, SCAF11, BMPR1A, ZNF566, CYB5R4, BATF, SLC39A8, APOA2, TNFRSF19, NRP2, GHRL, ZNF850, PDHA1, SERINC3, H4C8, SMAD5, PFDN1,
FAN1, CLDN1, ZSCAN4, PKDCC, ZDHHC6, VTI1A, CCDC59, ZNF609, RSRC1, FDFT1, KDM8, SLC25A45, ELF1, SYS1, MRPS23, B4GALT7, SSTR1, RBSN, DLG2, ABCC5, C4BPB, SYCN, FABP6, MYO18A, RAF1,
SOWAHB, PLEKHG6, TAX1BP3, UBE3B, CTCF, KRT8, MRPL21, IGHMBP2, PSMC6, DDX49, COPE, VAMP4, PTPRG, IGFL2, H4C3, NDUFS7, PABIR3, TLE3, GATA4, EYA1, PPP1R3B, SEC62, ARL13B, RPAP1, ZFP64,
HUS1, ARRB1, OSGEPL1, EPHA3, SUPT7L, SLC4A1AP, ARNT, DKK4, TJP1, DPH1, ZNF202, GPR137, BAD, LRMDA, PAX2, MRPL40, HIRA, MRPL44, NUF2, MTRFR, CMSS1, SNAP47, JMJD4, AMBRA1, GP2,
DOK4, DCTN5, SRSF1, SLC24A2, ITGB3BP, EFCAB7, LBR, TATDN3, NSL1, TOMM34, YARS1, S100PBP, PIH1D2, NKAPD1, PIK3CA, ATG4D, POLR3B, HK1, EXOC2, ORAI3, STX16, RNF145, ILF3, PEX3, ADAT2,
RAPGEF4, DLC1, RPS7, ST8SIA1, SHC1, CKS1B, ZNHIT3, MED23, RPS6KA4, RGPD2, RGPD1, RAD54L2, HINT1, DENND2B, GOLGA3, TMEM41A, SSBP1, ARHGAP45, NFE2L2, CCR2, GSDMB, COX19, SCNN1A, TOR1AIP1, PNLIPRP1,
CREBL2, PPOX, TMPO, UBAP2, NEDD4L, RAI14, FRA10AC1, GEMIN7, RETNLB, APOLD1, C2CD5, PKP4, ZNF219, NR1H3, CAPN1, DUS1L, OSBPL8, U2SURP, TBC1D22A, ZNF354A, WBP4, ERAP2, PRICKLE4, RBM47, NTMT2,
ALPK2, TMX4, LIMS1, CAB39, NOXA1, NPAT, ATM, PPP1R12B, AP1M1, MRPL16, RRBP1, ZNF48, SLC45A4, REXO4, SURF6, HTR5A, PSMF1, ZNF91, C12orf43, SEMA3C, DCUN1D5, STIM2, ARPC2, BTF3, ACP2,
INTS12, GSTCD, METAP1, COPS7B, CERKL, DMAP1, PLAGL1, AP3S2, ATL2, FSHR, ANKRD1, SH3D19, PPFIBP2, AMOT, CTDSP1, VENTX, MTBP, MRPL13, STX18, CCDC174, MAST4, QSER1, DUT, TM4SF5, MYRF,
DDOST, RPL22, PNPLA6, TRIP4, DCAF10, SLC60A2, FTL, ARHGAP25, SEPTIN9, SLC7A2, DENND4A, EIF2B3, SPHK2, RPL18, ARAP3, GCNT4, ANO1, SLC39A13, IPO4, AQP10, CCDC97, TMCO6, TEFM, SLC39A3, HSD17B4,
PSMA1, DRG2, RIF1, FAM117A, SUSD1, KIAA1191, EFCAB14, NDUFB3, HYCC2, VPS72, CACNB2, IL9, IRF9, ZNF408, ARHGAP1, UBB, HES1, TUT1, PRSS2, DCP1A, PPP1R3C, USP30, VPS13B, SPRY1, KLHDC10,
GALC, SSBP3, ELAC2, SAMD12, ATP1A1, PIKFYVE, ASH2L, NME1-NME2, NME1, CYP19A1, NIPAL1, CNGA1, LSG1, GASK1B, POMK, ZNF721, PIGG, COMMD2, SORBS2, RILP, ANXA11, ALG10B, GALK2, C17orf75, P4HA1,
COMMD7, CLCN3, FUT2, MAPKAPK5, CCDC150, HEATR5A, ALG10, MLST8, CERS4, CYP2S1, RHOBTB1, ISYNA1, TNC, RBBP5, CPPED1, TMEM64, SMAD3, SELENOH, EIF1AD, BANF1, SLC30A6, ADGRA3, MED10, PLEKHA7, SLCO2B1,
HBS1L, SACK1A, TCHP, PTCH1, RPRD2, CLDN6, SLC22A3, BCAR3, PDE4D, TPR, ODR4, CDK12, CD99, JAML, DPY19L4, TIMM22, TOP3B, B4GALT3, SMAD7, RSF1, RABEP1, KLK1, HMGB1, INTS7, DTL,
PKM, MBNL1, PUS10, PEX13, DDX18, CDK7, ARRDC4, TDO2, WDR13, THAP1, ARID3B, IDH1, KDM2B, GTF3C3, H4C5, SLC33A1, PLAAT3, YAP1, ADAR, ZNF446, RASSF4, AURKAIP1, ZER1, PCID2, CUL4A,
TAS2R9, MKRN2, ATP13A1, SYNE2, CLDN7, GCKR, PARL, UTS2, AATF, CISH, ST18, PKIB, COXFA4L3, ARF5, AAMDC, STX6, PPIP5K2, LIX1, GIN1, CD2BP2, SUGCT, SGK1, MPLKIP, LAMA3, DSTYK,
CPA2, NDUFS3, KBTBD4, S100Z, DNASE1, APOL3, HSD17B2, WDR24, TCP11L2, SH3TC2, H4C12, TBC1D19, HRH1, SF3A2, POGK, PLEKHJ1, ZNF770, ICAM4, GAL3ST4, GAS2L1, GALNT14, H4C4, ILF2, PGBD2, GINS3,
PITHD1, TMPRSS11F, H4C11, INTS5, TP53BP1, GP1BB, FAM151A, LFNG, RGPD8, RGPD6, RGPD5, ASPG, KIAA0319L, GTF2H2C_2, ACOX3, MAPKAPK3, MRPS31, TVP23B, ACVR1B, ZNF587B, TNPO2, H4C15, H4C14, RFFL, PIP4P2,
TMCC3, METRNL, KCTD5, TSLIG3B, IRF8, ABT1, SEMG1, GTF2H2C, CCNDBP1, AMFR, ZBTB45, KRR1, APOBEC3F, TMEM242, SLX9, NUDT9, PNPLA8, S100A10, ASNSD1, ASDURF, P2RX6, IGBP1, USPL1, SYMPK, RGMB,
SLC44A1, DARS2, CFLAR, CENPL, TIMM9, KIAA0586, KMT5C, TSPAN8, CER1, WDR11, FGF8, RPS19, CDK5RAP1, KDM3A, HEXIM1, TIGD1, EIF4E2, HESX1, ABCF3, RPL37, AGK, GNPDA2, FRMD5, ISG20, HNRNPF,
GOSR1, IGF2BP3, WDR43, PLTP, INO80, HPN, ZSCAN25, GTF2H4, LRP2, SOWAHD, PPP6R1, SAR1B, TRIM16L, TDP2, RNF121, LOC100133315, ACOT13, ABCB10, RNF19A, N4BP2L2, BRF2, APOBEC3D, STAT6, MTMR2, RUNX1,
PROS1, TRIP12, FBXO36, PTCD1, CPSF4, CDK4, CCDC90B, BMS1, SCP2, TTC4, FRMD3, RAD23A, NUCB2, TNPO3, THAP10, LRRC49, NSA2, GFM2, MRPL3, CCDC182, RAPGEF2, HMGB2, CDKL1, TPRA1, TEF,
FERMT1, ATP2A3, RWDD1, RND2, ZNF140, ANK3, SMIM15, SMC1B, RIBC2, SEC13, NR2F2, SKA1, CRIPTO, AAR2, PIGQ, CCDC57, TAF3, MCRIP1, INSIG1, ACP3, NOSTRIN, PPP2R1A, PDE4B, GTF2H2, WWOX,
OPA1, SMAP2, TAOK3, NDUFC2-KCTD14, NDUFC2, MAN2C1, GRAP2, MTMR9, WDR36, PSAPL1, PRKAG2, DCTN6, SLC24A1, INTS14, PEX16, TMEM86B, CGGBP1, C3orf38, MNAT1, CPA1, FTH1, EHF, ZMPSTE24, BBS7, PLEKHM3,
GAMT, EPSTI1, PPP6R3, DAGLB, ADGRF4, C18orf21, PIK3C2A, LOC100129484, CSTPP1, COLEC12, MCM9, HLTF, SEC22B, HSPH1, OSGEP, APEX1, SKIC3, ARSK, DDX1, AP4E1, MTCL1, COPS2, CHML, SMARCA5, LPIN3,
SZRD1, ARID4A, RTTN, ZSCAN22, MET, ZBTB38, RGN, LAPTM4A, BMF, ANXA6, IFT56, KIAA1217, UQCC6, HERC1, CFC1, BCL2L14, AGFG2, DAB2, HNRNPA1L2, MBOAT4, ZNF526, DEDD2, SCAPER, PPP2R5C, NFE2,
NBN, CMKLR2, LMO7, NR1H2, CYTH1, UBQLN4, RAB11FIP1, LAMTOR2, NFKBIZ, TSPYL4, DSE, TRMT2A, RANBP1, ALCAM, MEA1, KLHDC3, LSM5, GTF3C5, BTBD10, TSFM, NOP58, TTLL4, LHX8, CCAR2, PLAU,
DMXL1, TACO1, EIF2D, BAX, DUSP9, NELFB, TSPAN18, NUP54, SS18L2, SEC22C, HSD17B11, FLVCR2, MTRNR2L9, ZNF451, PET117, KAT14, SMNDC1, TBC1D17, STK31, PHC2, MALRD1, AKT1S1, RHOT1, TTC32, ELF2,
MYC, ME1, SF3A3, EBF2, DNAJC25-GNG10, DNAJC25, VPS52, RPS18, PRRG2, PHGR1, NOSIP, ISL1, RHBDD2, DPY19L1, RPS6KA2, SLC14A1, GMEB1, RRP15, VSIG1, AMPD3, ANKRD13A, NEUROG3, DUSP12, ACSF3, NIPAL2,
NUP107, IGFL4, GBA1, STOML2, RBM28, ZNF165, AHCY, COPS4, FAM227B, DTWD1, CREB3L3, RTEL1, MACROH2A1, ZSCAN31, ADGRL2, KCNK10, RAB3IP, RAB12, ALKBH3, SESN3, PDHX, APIP, VPS13D, TP53I3, KLHL20,
PSMG3, SPINK1, PALD1, ING1, CCRL2, RIGI, BTRC, ACTR1B, TDRKH, ACVR2A, DPAGT1, BLOC1S5, CSTF2T, AMOTL2, ELP3, TET3, SLC10A5, GPR160, DKK1, LNX1, NHLRC2, DCLRE1A, NSFL1C, STARD10, PKP2,
IFRD2, EDC4, ADGRG7, INO80B, HIF1A, PDIA3, VPS25, RPS6KC1, DUSP6, UBE2K, IL1RN, CSMD3, SMYD3, MRPL58, ADD1, WDR83OS, WDR83, TMC6, IPO7, IL11RA, CAT, TUBGCP3, SPR, SNX1, COA6,
TMEM222, HDAC7, BUD13, NT5C3A, TMEM68, TGS1, PCDHGC4, EIF3F, APOBEC3G, VWA5B2, TBCA, SNRNP70, ENO3, VPS9D1, MRPS18C, HELQ, METTL9, CFAP298-TCP10L, CFAP298, ELAPOR2, MAGEF1, LAPTM4B, NR3C1, P4HB, PEMT,
LMAN2, RAB30, BANP, ZBED5, BIN1, DYNC2I1, DCTN1, TMEM63A, CBFB, TM2D1, H4C2, SCAND1, HERC2, MTIF2, JRK, PPCDC, GARS1, CRYM, ARIH1, TM9SF2, DUS4L-BCAP29, DUS4L, COG5, ST7, DNAJB2,
CACHD1, RBBP6, ATP6V1E1, VIRMA, MLEC, NOP16, HIGD2A, CCDC183, TMEM9, RPL8, PPIL1, TM4SF1, LEKR1, TMEM101, FEM1B, PDE4DIP, UTP3, UBXN7, H2BC15, H2AC15, NWD1, B3GNT3, BCO2, PTPN4, MSH5,
RPL29, RAD54L, MAF1, BBS1, KRT15, HJURP, EXD2, HSDL2, SLC25A26, ROCK2, POC1B-GALNT4, OGG1, HEMK1, GNB5, F10, PLK4, TOMM40, PAX6, AKR1B10, TOB2, FBXO22, TRIM7, EID2, H6PD, CAPRIN2
